Relations of Homo sapiens PSMD13 in curated interaction databases, through Pathway Commons

PSMD13 interacts with ABCE1 (BioGRID) [PMID 25659154]; ABCF1 (BioGRID) [PMID 22863883]; ACACA (BioGRID) [PMID 35831314]; ACE2 (BioGRID) [PMID 36057605]; ACLY (BioGRID) [PMID 35831314]; ADRM1 (IntAct/BioGRID/HPRD) [PMID 16990800, 22863883, 24811749, 26186194, 26344197, 27114451 and 3 more]; AGR2 (BioGRID) [PMID 30575818]; AHCY (IntAct/BioGRID) [PMID 28877994, 35831314]; AKIRIN2 (BioGRID) [PMID 34711951]; AMBRA1 (BioGRID) [PMID 25499913]; ANKZF1 (BioGRID) [PMID 35271311]; AR (BioGRID) [PMID 32814769]; ARFGEF2 (BioGRID) [PMID 35271311]; ARHGEF12 (BioGRID) [PMID 35271311]; ASF1B (BioGRID) [PMID 35831314]; ATG7 (BioGRID) [PMID 35831314]; ATXN3 (BioGRID) [PMID 30455355]; BAG1 (BioGRID) [PMID 33961781]; BAP1 (BioGRID) [PMID 35446349]; BIRC3 (BioGRID) [PMID 30948266]; BMI1 (IntAct) [PMID 34316702]; BRCA1 (BioGRID) [PMID 26831064]; BRD4 (BioGRID) [PMID 32416067]; C9orf78 (BioGRID) [PMID 35241646]; CAD (BioGRID) [PMID 35831314].
PSMD13 interacts with CAMK2G (IntAct/BioGRID) [PMID 32707033]; CAPZB (BioGRID) [PMID 35831314]; CCDC6 (BioGRID) [PMID 35831314]; CCDC74A (BioGRID) [PMID 33961781]; CCDC74B (IntAct/BioGRID) [PMID 26186194, 28514442, 33961781]; CCDC92 (IntAct/BioGRID) [PMID 26186194, 28514442, 33961781]; CCNF (BioGRID) [PMID 33729478]; CCT8 (BioGRID) [PMID 35831314]; CDC37 (BioGRID) [PMID 35831314]; CDC5L (IntAct/BioGRID) [PMID 20467437]; CFH (BioGRID) [PMID 34943047]; CFTR (IntAct) [PMID 26618866, 36012204]; CLEC16A (BioGRID) [PMID 36538041]; CNOT9 (BioGRID) [PMID 29395067]; COPS5 (BioGRID) [PMID 31950832]; CRB1 (IntAct/BioGRID) [PMID 17353931]; CSDE1 (BioGRID) [PMID 35831314]; CTNNA1 (BioGRID) [PMID 35831314]; CTTN (IntAct) [PMID 28877994]; CYLD (BioGRID) [PMID 27591049, 31067453]; DCLRE1B (HPRD) [PMID 16990800]; DDI1 (BioGRID) [PMID 27114451]; DDI2 (BioGRID) [PMID 27114451]; DEPTOR (BioGRID) [PMID 35216969]; DHRS9 (HPRD) [PMID 14743216, 16990800].
PSMD13 interacts with DHX15 (BioGRID) [PMID 35831314]; DHX9 (BioGRID) [PMID 22863883]; DKK1 (BioGRID) [PMID 26186194]; DLD (IntAct/BioGRID) [PMID 29128334]; DNAJA1 (BioGRID) [PMID 33957083]; DNAJC30 (BioGRID) [PMID 33957083]; DUSP15 (IntAct/BioGRID) [PMID 28330616]; DVL2 (BioGRID) [PMID 35831314]; DYNC1H1 (BioGRID) [PMID 35831314]; ECPAS (IntAct/BioGRID) [PMID 22863883, 24811749, 35271311]; EEF1A1 (BioGRID) [PMID 35831314]; EFTUD2 (BioGRID) [PMID 28515276]; EGLN3 (BioGRID) [PMID 26972000]; EIF1B (IntAct) [PMID 17353931]; EIF4G1 (BioGRID) [PMID 35831314]; ELOB (BioGRID) [PMID 35831314]; ELOC (BioGRID/HPRD) [PMID 16990800, 35831314]; ESR2 (IntAct/BioGRID) [PMID 25604459, 29509190]; EZH2 (BioGRID) [PMID 36517590]; FANCD2 (BioGRID) [PMID 31180492]; FASN (BioGRID) [PMID 35831314]; FES (IntAct/BioGRID) [PMID 17353931]; FGD5 (BioGRID) [PMID 33762435]; FKBP8 (BioGRID) [PMID 17573772]; FLNC (BioGRID) [PMID 22863883].
PSMD13 interacts with FN1 (IntAct/BioGRID) [PMID 19738201]; FZR1 (BioGRID) [PMID 33306668]; GAPVD1 (BioGRID) [PMID 35831314]; GCC2 (BioGRID) [PMID 35271311]; GH1 (IntAct) [PMID 17353931]; GOLGA4 (BioGRID) [PMID 35831314]; GOPC (BioGRID) [PMID 35831314]; GRB2 (BioGRID) [PMID 19380743]; GSPT1 (BioGRID) [PMID 35831314]; HAPSTR1 (BioGRID) [PMID 35776542]; HARS1 (BioGRID) [PMID 35831314]; HEXIM1 (BioGRID) [PMID 29845934]; HIF1AN (IntAct/BioGRID) [PMID 26972000]; HLA-B (IntAct) [PMID 17353931]; HNRNPA0 (BioGRID) [PMID 22863883]; HNRNPA2B1 (BioGRID) [PMID 22863883]; HNRNPF (BioGRID) [PMID 35831314]; HSPA1A (BioGRID) [PMID 35831314]; HSPA1B (BioGRID) [PMID 35831314]; HSPA7 (BioGRID) [PMID 35831314]; HSPA8 (BioGRID) [PMID 32687490]; HSPA9 (BioGRID) [PMID 35831314]; HSPH1 (BioGRID) [PMID 35831314]; HTRA4 (IntAct/BioGRID) [PMID 31470122]; HTT (IntAct/BioGRID) [PMID 25959826].
PSMD13 interacts with HUWE1 (BioGRID) [PMID 25147182]; IFI16 (BioGRID) [PMID 31665637]; IFITM1 (BioGRID) [PMID 34709727]; IKBKG (IntAct) [PMID 14743216]; IMPDH2 (BioGRID) [PMID 35831314]; INSIG2 (BioGRID) [PMID 19815544]; INTU (IntAct/BioGRID) [PMID 27173435]; IPO5 (BioGRID) [PMID 35831314]; IPO9 (BioGRID) [PMID 35831314]; ISG15 (BioGRID) [PMID 34599178]; JUN (IntAct) [PMID 25609649]; KARS1 (BioGRID) [PMID 35831314]; KCMF1 (BioGRID) [PMID 22863883]; KCNQ1 (HPRD) [PMID 14743216]; KIF5B (BioGRID) [PMID 35831314]; KLC1 (BioGRID) [PMID 35831314]; KLF16 (IntAct/BioGRID) [PMID 35140242]; KLF8 (IntAct/BioGRID) [PMID 35140242]; LARP1 (BioGRID) [PMID 35831314]; LARP7 (BioGRID) [PMID 29845934]; LOXL2 (BioGRID) [PMID 31409639]; LRPPRC (BioGRID) [PMID 35831314]; MAF (BioGRID) [PMID 32842143]; MAP1B (BioGRID) [PMID 35777956]; MAP1LC3B (BioGRID) [PMID 33545068].
PSMD13 interacts with MAP2 (BioGRID) [PMID 22863883]; MAP4 (BioGRID) [PMID 35831314]; MAPK6 (IntAct/BioGRID) [PMID 26972000]; MAPT (IntAct) [PMID 26269332, 32812023, 35063084]; MCC (IntAct) [PMID 17353931]; MCMBP (BioGRID) [PMID 35831314]; MEPCE (BioGRID) [PMID 29845934]; METTL14 (BioGRID) [PMID 36597993]; METTL3 (IntAct/BioGRID) [PMID 29507755]; MFN2 (BioGRID) [PMID 32877691]; MOB3C (BioGRID) [PMID 37536630]; MRE11 (BioGRID) [PMID 35831314]; MSH6 (HPRD) [PMID 16990800]; MSN (BioGRID) [PMID 35831314]; MTHFD2 (IntAct/BioGRID) [PMID 17353931]; MYC (BioGRID) [PMID 29467282]; MYO10 (BioGRID) [PMID 36861887]; NABP2 (BioGRID) [PMID 33961781]; NAP1L1 (HPRD) [PMID 16990800]; NAPA (IntAct/BioGRID) [PMID 28877994, 35831314]; NAPG (IntAct) [PMID 28877994]; NELFE (BioGRID) [PMID 35831314]; NOS2 (BioGRID) [PMID 23438482]; NTRK1 (BioGRID) [PMID 25921289]; NUPR1 (BioGRID) [PMID 32780723].
PSMD13 interacts with OTUB1 (BioGRID) [PMID 35831314]; P2RY6 (BioGRID) [PMID 30833792]; PAAF1 (BioGRID) [PMID 33961781, 35271311, 35831314]; PAK2 (IntAct) [PMID 17353931]; PDCD4 (BioGRID) [PMID 35831314]; PELO (HPRD) [PMID 16990800]; PFN2 (BioGRID) [PMID 35831314]; PHB1 (BioGRID) [PMID 27025967]; PHGDH (IntAct) [PMID 28877994]; PLEKHA4 (BioGRID) [PMID 31091453]; PLEKHA7 (IntAct) [PMID 28877994]; PLS3 (BioGRID) [PMID 35831314]; POU5F1 (BioGRID) [PMID 26687479]; PPFIA1 (BioGRID) [PMID 22863883]; PPP1CB (BioGRID) [PMID 35831314]; PPP1R2P4 (BioGRID) [PMID 22863883]; PPP2CA (BioGRID) [PMID 35831314]; PPP2R2A (BioGRID) [PMID 35831314]; PRC1 (BioGRID) [PMID 31586073]; PREX1 (IntAct/BioGRID) [PMID 32203420, 35831314]; PRIM2 (BioGRID) [PMID 35831314]; PRKD3 (IntAct/BioGRID) [PMID 32707033]; PRKN (BioGRID) [PMID 23503661, 35256949, 35509820, 35987950]; PRMT3 (BioGRID) [PMID 35831314]; PSMA1 (IntAct/BioGRID) [PMID 17353931, 22939629, 26344197, 29636472, 30479383, 35271311 and 1 more].
PSMD13 interacts with PSMA2 (IntAct/BioGRID/HPRD) [PMID 16990800, 19193609, 22939629, 26344197, 29636472, 30479383 and 2 more]; PSMA3 (IntAct/BioGRID/HPRD) [PMID 16990800, 17353931, 22939629, 26344197, 29636472, 30479383 and 1 more]; PSMA4 (IntAct/BioGRID) [PMID 22939629, 26344197, 29636472, 30479383, 35271311, 35831314]; PSMA5 (IntAct/BioGRID/HPRD) [PMID 16990800, 22939629, 26344197, 29636472, 30479383, 35271311 and 1 more]; PSMA6 (IntAct/BioGRID/HPRD) [PMID 16990800, 17353931, 22939629, 26344197, 29636472, 30479383 and 2 more]; PSMA7 (IntAct/BioGRID/HPRD) [PMID 16990800, 17353931, 22939629, 26344197, 29636472, 30479383 and 2 more]; PSMA8 (BioGRID) [PMID 22939629]; PSMB1 (IntAct/BioGRID/HPRD) [PMID 16990800, 22939629, 26344197, 29636472, 30479383, 35271311 and 1 more]; PSMB2 (IntAct/BioGRID) [PMID 22939629, 26344197, 29636472, 30479383, 35271311, 35831314]; PSMB3 (IntAct/BioGRID) [PMID 22939629, 26344197, 28514442, 29636472, 30479383, 33961781 and 2 more]; PSMB4 (IntAct/BioGRID) [PMID 22939629, 26186194, 26344197, 29636472, 30479383, 35271311 and 1 more]; PSMB5 (IntAct/BioGRID/HPRD) [PMID 14743216, 22939629, 26344197, 29636472, 30479383, 35271311 and 1 more]; PSMB6 (IntAct/BioGRID) [PMID 22939629, 26344197, 29636472, 30479383, 35271311, 35831314]; PSMB7 (IntAct/BioGRID/HPRD) [PMID 16990800, 22939629, 26344197, 29636472, 30479383, 35271311 and 1 more]; PSMB8 (BioGRID) [PMID 26344197, 35831314]; PSMB9 (IntAct/BioGRID) [PMID 26186194, 28514442, 33961781]; PSMC1 (IntAct/BioGRID/HPRD) [PMID 14743216, 16990800, 17353931, 22863883, 22939629, 24811749 and 7 more]; PSMC2 (IntAct/BioGRID/HPRD) [PMID 14743216, 16990800, 17353931, 22863883, 22939629, 24811749 and 6 more]; PSMC3 (IntAct/BioGRID/HPRD) [PMID 14743216, 16990800, 17353931, 22863883, 22939629, 24811749 and 6 more]; PSMC4 (IntAct/BioGRID/HPRD) [PMID 16990800, 17353931, 22863883, 22939629, 24811749, 26344197 and 5 more]; PSMC5 (IntAct/BioGRID/HPRD) [PMID 16990800, 17353931, 22863883, 22939629, 24811749, 26344197 and 6 more]; PSMC6 (IntAct/BioGRID/HPRD) [PMID 16990800, 17353931, 22863883, 22939629, 24811749, 26344197 and 6 more]; PSMD1 (IntAct/BioGRID) [PMID 17353931, 22863883, 22939629, 26344197, 27342858, 29636472 and 4 more]; PSMD10 (IntAct/BioGRID) [PMID 19490896, 22939629, 26344197, 33961781, 35271311, 35831314]; PSMD11 (IntAct/BioGRID/HPRD) [PMID 16990800, 17353931, 22863883, 22939629, 24811749, 26344197 and 6 more].
PSMD13 interacts with PSMD12 (IntAct/BioGRID/HPRD) [PMID 14743216, 16501559, 16990800, 17353931, 22863883, 22939629 and 10 more]; PSMD14 (IntAct/BioGRID) [PMID 17323924, 17353931, 19615732, 22863883, 22939629, 24811749 and 10 more]; PSMD2 (IntAct/BioGRID/HPRD) [PMID 16990800, 17353931, 22863883, 22939629, 26344197, 27342858 and 5 more]; PSMD3 (IntAct/BioGRID) [PMID 17353931, 22863883, 22939629, 24811749, 26344197, 27342858 and 5 more]; PSMD4 (IntAct/BioGRID/HPRD) [PMID 16990800, 17353931, 22863883, 22939629, 24811749, 26344197 and 7 more]; PSMD5 (IntAct/BioGRID) [PMID 19490896, 22939629, 28514442, 33961781, 35831314]; PSMD6 (IntAct/BioGRID/HPRD) [PMID 14743216, 16990800, 17353931, 22863883, 22939629, 24811749 and 8 more]; PSMD7 (IntAct/BioGRID/HPRD) [PMID 14743216, 17353931, 19615732, 22863883, 22939629, 24811749 and 10 more]; PSMD8 (IntAct/BioGRID) [PMID 17353931, 22863883, 22939629, 24811749, 26344197, 27342858 and 4 more]; PSMD9 (BioGRID) [PMID 26344197, 33961781, 35831314]; PSME1 (BioGRID) [PMID 35271311, 35831314]; PSME2 (BioGRID) [PMID 35831314]; PSME3 (IntAct) [PMID 24811749]; PSME4 (BioGRID) [PMID 35271311]; PSMG2 (BioGRID) [PMID 26344197]; PTPN2 (BioGRID) [PMID 27432908, 28675297]; PTPN6 (IntAct/BioGRID) [PMID 28330616]; PTPRM (BioGRID) [PMID 28675297]; PTPRO (BioGRID) [PMID 28675297]; PTPRU (BioGRID) [PMID 28675297]; RAB1A (BioGRID) [PMID 35831314]; RAD23A (BioGRID/HPRD) [PMID 16990800, 19013454]; RAD23B (BioGRID/HPRD) [PMID 16990800, 22939629, 27114451]; RANBP9 (BioGRID) [PMID 22863883]; RBBP4 (BioGRID) [PMID 22939629].
PSMD13 interacts with RBX1 (BioGRID) [PMID 35831314]; RCL1 (HPRD) [PMID 16990800]; RECQL4 (BioGRID) [PMID 29229926]; REX1BD (BioGRID) [PMID 33961781]; RGPD5 (BioGRID) [PMID 33961781]; RGPD6 (BioGRID) [PMID 33961781]; RGPD8 (BioGRID) [PMID 33961781]; RITA1 (BioGRID) [PMID 35701858]; RNF11 (BioGRID) [PMID 23751493]; RNF20 (BioGRID) [PMID 35831314]; RNF43 (BioGRID) [PMID 35676246]; RNH1 (BioGRID) [PMID 35831314]; RPE65 (BioGRID) [PMID 24849605]; RPN1 (IntAct) [PMID 24811749, 28877994]; RPN2 (IntAct) [PMID 24811749]; RPRD1B (IntAct) [PMID 28877994]; RPS21 (BioGRID) [PMID 22863883]; RPS27A (BioGRID) [PMID 35271311]; RPS6KA5 (IntAct/BioGRID) [PMID 32707033]; RPS8 (BioGRID) [PMID 22863883]; RPSA (IntAct) [PMID 28877994]; RRBP1 (IntAct) [PMID 28877994]; RSPRY1 (IntAct) [PMID 28877994]; RUFY1 (BioGRID) [PMID 35831314]; RUVBL2 (BioGRID) [PMID 35831314].
PSMD13 interacts with SAFB (IntAct) [PMID 28877994]; SAR1B (BioGRID) [PMID 35271311]; SDC4 (IntAct) [PMID 28877994]; SEC13 (IntAct) [PMID 28877994]; SEC23A (IntAct) [PMID 28877994]; SEC23B (IntAct) [PMID 28877994]; SEC24B (BioGRID) [PMID 35831314]; SEC24C (IntAct) [PMID 28877994]; SEH1L (IntAct) [PMID 28877994]; SEM1 (IntAct/BioGRID) [PMID 15610744, 16239144, 18775730, 24811749, 27342858, 30479383 and 1 more]; SEMA7A (IntAct) [PMID 28877994]; SEPHS1 (IntAct) [PMID 28877994]; SEPTIN2 (IntAct) [PMID 28877994]; SEPTIN7 (IntAct) [PMID 28877994]; SERF2 (HPRD) [PMID 14743216, 16990800]; SERPINH1 (IntAct) [PMID 28877994]; SET (IntAct) [PMID 28877994]; SETD1A (IntAct) [PMID 28877994]; SF1 (IntAct) [PMID 28877994]; SFPQ (IntAct) [PMID 28877994]; SFSWAP (BioGRID) [PMID 35831314]; SGF29 (IntAct) [PMID 28877994]; SGTA (IntAct) [PMID 28877994]; SH3GL1 (IntAct) [PMID 28877994]; SH3KBP1 (IntAct) [PMID 28877994].
PSMD13 interacts with SHARPIN (BioGRID) [PMID 28775156]; SHKBP1 (IntAct) [PMID 28877994]; SIPA1L3 (IntAct) [PMID 28877994]; SLBP (IntAct) [PMID 28877994]; SLC16A11 (IntAct) [PMID 28666119]; SLC25A22 (IntAct/BioGRID) [PMID 17353931]; SMG7 (BioGRID) [PMID 29395067]; SMN1 (IntAct) [PMID 28877994]; SMN2 (IntAct) [PMID 28877994]; SMS (BioGRID) [PMID 35831314]; SMTN (IntAct) [PMID 28877994]; SNRNP200 (IntAct) [PMID 24811749]; SNRNP70 (IntAct) [PMID 28877994]; SNRPD2 (BioGRID) [PMID 35831314]; SNW1 (IntAct/BioGRID) [PMID 20467437, 28877994]; SNX9 (IntAct) [PMID 28877994]; SORBS1 (IntAct) [PMID 28877994]; SORBS2 (IntAct) [PMID 28877994]; SPINT1 (IntAct) [PMID 28877994]; SPTAN1 (IntAct) [PMID 28877994]; SPTBN1 (IntAct) [PMID 28877994]; SQSTM1 (IntAct) [PMID 28877994]; SRC (IntAct) [PMID 28877994]; SRPK1 (BioGRID) [PMID 35831314]; SRPK2 (BioGRID) [PMID 26167880].
PSMD13 interacts with SRRM2 (IntAct) [PMID 28877994]; SRRT (IntAct) [PMID 28877994]; SSR1 (IntAct) [PMID 28877994]; STIP1 (BioGRID) [PMID 33239621]; STK24 (IntAct/BioGRID) [PMID 32707033]; STOML2 (IntAct) [PMID 28877994]; STON2 (IntAct) [PMID 28877994]; STRN3 (BioGRID) [PMID 22863883]; STRN4 (BioGRID) [PMID 22863883]; TEX101 (IntAct/BioGRID) [PMID 30097533]; TGFBR2 (BioGRID) [PMID 28443643]; TGM2 (BioGRID) [PMID 35831314]; TIPARP (BioGRID) [PMID 35439318]; TMEM31 (BioGRID) [PMID 33961781]; TNIK (IntAct) [PMID 17353931]; TP53BP1 (IntAct/BioGRID) [PMID 29656893]; TPM1 (BioGRID) [PMID 35831314]; TPM3 (BioGRID) [PMID 35831314]; TRAF6 (IntAct/DIP/BioGRID/HPRD) [PMID 14743216, 17353931]; TRIM67 (BioGRID) [PMID 36215168]; TSNAX (BioGRID) [PMID 35831314]; TXNL1 (BioGRID) [PMID 22863883]; U2AF2 (BioGRID) [PMID 35831314]; UBB (IntAct) [PMID 30479383]; UBC (BioGRID) [PMID 28190767].
PSMD13 interacts with UBE2M (BioGRID) [PMID 28581483]; UBE2Q1 (BioGRID) [PMID 35831314]; UBE3A (BioGRID) [PMID 22645313, 29426014, 30257870, 33961781]; UBE3C (BioGRID) [PMID 35271311]; UBLCP1 (IntAct/BioGRID) [PMID 27880917, 28539385]; UBQLN1 (BioGRID) [PMID 27114451]; UBQLN2 (IntAct/BioGRID) [PMID 24811749, 27114451, 30442662]; UBQLN4 (BioGRID) [PMID 29666234]; UBR4 (BioGRID) [PMID 22863883]; UCHL5 (IntAct/BioGRID) [PMID 18922472, 19490896, 19615732, 22863883, 26186194, 28514442 and 3 more]; UFL1 (BioGRID) [PMID 32807901]; UNC45A (BioGRID) [PMID 22939629]; USP14 (IntAct/BioGRID) [PMID 19615732, 22939629, 26344197, 30425250, 31740976]; USP15 (BioGRID) [PMID 28276505]; VCAM1 (IntAct) [PMID 22623428]; VCP (BioGRID) [PMID 35562734, 35831314]; VHL (IntAct/BioGRID) [PMID 17353931]; VIRMA (BioGRID) [PMID 29507755]; VPS35L (BioGRID) [PMID 35831314]; VTA1 (BioGRID) [PMID 35831314]; YAP1 (BioGRID) [PMID 27684187]; ZCCHC8 (BioGRID) [PMID 22939629]; ZFYVE19 (BioGRID) [PMID 26344197]; ZNF598 (BioGRID) [PMID 28685749]; ZRANB1 (BioGRID) [PMID 35944360].
PSMD13 is in a complex with ADRM1 (IntAct) [PMID 14681455, 19489727, 29636472]; PSMA1 (IntAct/CORUM) [PMID 11676531, 11812135, 14681455, 19489727, 29636472]; PSMA2 (IntAct/CORUM) [PMID 11676531, 11812135, 14681455, 19489727, 29636472]; PSMA3 (IntAct/CORUM) [PMID 11676531, 11812135, 14681455, 19489727, 29636472]; PSMA4 (IntAct/CORUM) [PMID 11676531, 11812135, 14681455, 19489727, 29636472]; PSMA5 (IntAct/CORUM) [PMID 11676531, 11812135, 14681455, 19489727, 29636472]; PSMA6 (IntAct/CORUM) [PMID 11676531, 11812135, 14681455, 19489727, 29636472]; PSMA7 (IntAct/CORUM) [PMID 11676531, 11812135, 14681455, 19489727, 29636472]; PSMB1 (IntAct/CORUM) [PMID 11676531, 11812135, 14681455, 19489727, 29636472]; PSMB2 (IntAct/CORUM) [PMID 11676531, 11812135, 14681455, 19489727, 29636472]; PSMB3 (IntAct/CORUM) [PMID 11676531, 11812135, 14681455, 19489727, 29636472]; PSMB4 (IntAct/CORUM) [PMID 11676531, 11812135, 14681455, 19489727, 29636472]; PSMB5 (IntAct/CORUM) [PMID 11676531, 11812135, 14681455, 19489727, 29636472]; PSMB6 (IntAct/CORUM) [PMID 11676531, 11812135, 14681455, 19489727, 29636472]; PSMB7 (IntAct/CORUM) [PMID 11676531, 11812135, 14681455, 19489727, 29636472]; PSMC1 (IntAct/CORUM) [PMID 9148964, 11676531, 11812135, 14681455, 19489727, 29636472]; PSMC2 (IntAct/CORUM) [PMID 9148964, 11676531, 11812135, 14681455, 19489727, 29636472]; PSMC3 (IntAct/CORUM) [PMID 9148964, 11676531, 11812135, 14681455, 19489727, 29636472]; PSMC4 (IntAct/CORUM) [PMID 9148964, 11676531, 11812135, 14681455, 19489727, 29636472]; PSMC5 (IntAct/CORUM) [PMID 9148964, 11676531, 11812135, 14681455, 19489727, 29636472]; PSMC6 (IntAct/CORUM) [PMID 9148964, 11676531, 11812135, 14681455, 19489727, 29636472]; PSMD1 (IntAct/CORUM) [PMID 9148964, 11676531, 14681455, 19489727, 29636472]; PSMD10 (CORUM) [PMID 9148964, 11676531]; PSMD11 (IntAct/CORUM) [PMID 9148964, 11676531, 14681455, 19489727, 29636472]; PSMD12 (IntAct/CORUM) [PMID 9148964, 11676531, 14681455, 19489727, 29636472].
PSMD13 is in a complex with PSMD14 (IntAct/CORUM) [PMID 9148964, 11676531, 14681455, 19489727, 29636472]; PSMD2 (IntAct/CORUM) [PMID 9148964, 11676531, 14681455, 19489727, 29636472]; PSMD3 (IntAct/CORUM) [PMID 9148964, 11676531, 14681455, 19489727, 29636472]; PSMD4 (IntAct/CORUM) [PMID 9148964, 11676531, 11812135, 14681455, 19489727, 29636472]; PSMD5 (CORUM) [PMID 9148964, 11676531]; PSMD6 (IntAct/CORUM) [PMID 9148964, 11676531, 14681455, 19489727, 29636472]; PSMD7 (IntAct/CORUM) [PMID 9148964, 11676531, 14681455, 19489727, 29636472]; PSMD8 (IntAct/CORUM) [PMID 9148964, 11676531, 14681455, 19489727, 29636472]; PSMD9 (CORUM) [PMID 9148964, 11676531]; PSME1 (CORUM) [PMID 11676531]; PSME2 (CORUM) [PMID 11676531]; SEM1 (IntAct) [PMID 14681455, 19489727, 29636472].